Organism: Aspergillus nidulans FGSC A4
Source: Gene Ontology annotations
Aspect: biological process
Evidence codes: IBA biological aspect of ancestor; IEA electronic annotation

Genes annotated directly (3):
- ANIA_02511 (spindle checkpoint protein MAD2): involved in, IEA
- ANIA_02927 (serine/threonine/tyrosine protein kinase MPS1): involved in, IBA
- ANIA_05815 (aurora family serine/threonine-protein kinase): involved in, IEA

GO term: meiotic spindle assembly checkpoint signaling
A signal transduction process that contributes to a meiotic spindle assembly checkpoint, that delays the metaphase/anaphase transition of a meiotic cell cycle until the spindle is correctly assembled and chromosomes are attached to the spindle.
Identifier: GO:0033316
Synonyms: meiotic spindle assembly checkpoint; signal transduction involved in meiotic spindle assembly checkpoint
Parent terms: is a meiotic spindle checkpoint signaling; is a spindle assembly checkpoint signaling
Child terms with annotated genes: meiosis I spindle assembly checkpoint signaling (1)
